PERK regulates gene expression
Homo sapiens, miEAA, miRPathDB Reactome mature

microRNAs (4):
hsa-miR-206 hsa-miR-221-3p hsa-miR-24-3p hsa-miR-4765
